Gene set: Bacterial Infection Pathways
Species: Homo sapiens
Database: Harmonizome dataset Reactome Pathways 2024
Link: https://reactome.org/PathwayBrowser/#/R-HSA-9824439
Set type: pathway
Association: protein-pathway associations from curated pathways
Measurement: association by literature curation

Genes (71):
MAP2K6, SH3KBP1, CBL, ANTXR2, CORO1A, PGK1, RNF213, MAP2K4, STAM, ENO1, TXNRD1, EPS15, SRC, CDH1, PDCD6IP, KPNB1, HSP90AA1, CTNND1, FURIN, ANTXR1, LTF, MAP2K2, MAP2K3, HGS, MAPK1,
SV2A, MAP2K7, STX1B, UBA52, RAB7A, NHERF4, STAM2, VAMP2, CTSG, RAB5A, UBB, TLR2, MET, MRC1, SH3GL1, CBLL1, KPNA1, B2M, SNAP25, UBC, VPS33B, MAPK3, CTNNB1, SFPQ, GUCY2C,
HSP90AB1, SV2C, STX1A, VAMP1, CALM1, RPS27A, SV2B, SYT1, NOS2, SYT2, TRIM27, MAP2K1, GRB2, SH3GL2, SH3GL3, GSK3A, EEF2, CD9, DUSP16, ATP6V1H, HBEGF
